pancreas
Homo sapiens, Harmonizome dataset TISSUES Curated Tissue Protein Expression Evidence Scores

A large lobulated gland of vertebrates that secretes digestive enzymes and the hormones insulin and glucagon. (BRENDA Tissue and Enzyme Source Ontology, BTO_0000988)

Set type: tissue
Association: protein-tissue associations by integrating evidence from manual literature curation
Measurement: association by literature curation

Genes (892):
ABAT, ABCA10, ABCC12, ABCC5, ABCC8, ABCD1, ABCG2, ABHD12, ACAA1, ACADVL, ACP6, ACSL3, ACTB, ADAM8, ADGRL4, ADHFE1, ADIRF, ADRM1, AFAP1L2, AGTRAP, AIDA, AIFM3, AIMP1, AKR1B10, AKR7A2,
ALAS2, ALDH1A3, ALDH3A1, ALG14, ALKBH1, AMY2A, AMY2B, ANGPTL4, ANKRD11, ANP32B, ANPEP, ANXA7, ANXA8, ANXA8L1, AOAH, AP1AR, AP3B1, AP3S1, APLP2, APOBEC2, APOBEC3D, APOBEC3F, APOBEC3G, APOC3, APOL1,
APOL2, APOL3, APOL4, APP, AQP12A, ARAP1, ARHGAP1, ARHGAP27, ARHGAP33, ARHGAP4, ARHGEF19, ARPC1A, ARRB2, ARSL, ASMTL, ASPH, ASPHD1, ATF6, ATIC, ATL3, ATP5PD, ATP6V0A1, AURKAIP1, B3GNT6, B4GALT7,
BACE1, BAHCC1, BAHD1, BCAP31, BCL2L14, BCL7A, BCL7B, BCL7C, BCLAF1, BICD2, BLOC1S2, BLVRB, BOP1, BRWD1, BYSL, C11orf68, C19orf33, C2CD2, C2CD2L, C8orf44, CA1, CA11, CA13, CA5B, CACFD1,
CACNA1D, CALR, CAMK1D, CAMK2B, CAMK2D, CANT1, CAPN1, CAPN2, CAPN5, CAPNS1, CAPZA2, CASZ1, CBFA2T3, CBLC, CCDC107, CCDC167, CCK, CCKBR, CCL14, CCL19, CCL2, CCL20, CCL21, CCL22, CCL3L1,
CCNDBP1, CCNO, CCR6, CCRL2, CD1D, CD2, CD247, CD38, CD4, CD44, CD48, CD5, CD5L, CD69, CD72, CDADC1, CDC23, CDC42EP1, CDC42EP2, CDC42EP5, CDCA7, CDH1, CEACAM6, CEL, CELA2A,
CELA3A, CELA3B, CEP63, CEPT1, CETP, CFAP410, CHCHD10, CHGA, CHSY3, CINP, CITED2, CKAP4, CLPS, CMTM5, CNIH1, CNIH2, COA5, COL17A1, COPS4, COQ2, COX8A, CPA1, CPA2, CPA4, CPB1,
CPN1, CPNE2, CPSF1, CRACR2B, CRB3, CREB3, CRELD2, CSF1, CSGALNACT2, CTBP2, CTDSP2, CTDSPL, CTNNAL1, CTRB1, CTRB2, CTRC, CTRL, CTSC, CTSS, CTSW, CTSZ, CXCL14, CXCR6, CYB561A3, CYB561D2,
CYB5A, CYB5B, CYSLTR1, DCAKD, DCP1A, DDT, DDTL, DDX42, DEAF1, DEF8, DEFA1, DEFA1B, DEFA3, DEPDC1B, DFFB, DGAT2, DGCR6, DHRS1, DMRTC1, DMRTC1B, DNAAF3, DNAAF5, DNAJB12, DNAJB6, DNASE1,
DOK4, DOLK, DPH2, DPM2, DUOX2, DUS1L, DUS3L, DUSP22, DYNC2I1, DYRK1B, E2F1, EBI3, ECH1, ECI2, ECSIT, EDF1, EDN1, EEF1B2, EEF1G, EHD2, EIF2AK3, ELMO1, ELMOD2, ELOB, EMC10,
ENTPD4, ENTREP3, EPB41L1, EPHA2, EPHB4, ERP27, ETV7, EVA1A, EVI2A, EVL, EZH2, F13A1, F2RL1, FA2H, FAHD1, FAM241B, FAM3A, FARS2, FBH1, FBXO2, FBXO27, FBXO7, FBXW4, FEZ1, FGFBP1,
FGFBP2, FGFR1, FGL2, FIGNL1, FILIP1L, FIS1, FITM1, FKBP11, FKBP8, FLOT2, FOLR2, FOLR3, FOS, FOXL2, FOXM1, FRZB, FST, FXYD5, FYRD1, G6PC2, GAD1, GAD2, GALNS, GBGT1, GCG,
GCK, GDI2, GFRA3, GGT1, GHRHR, GIPR, GJA4, GJB5, GJC3, GLP1R, GNA11, GNA12, GNA14, GNAL, GNAS, GNB2, GNMT, GOLGA3, GOPC, GORAB, GP2, GP9, GPBAR1, GPBP1L1, GPD1,
GPLD1, GPR137, GPR160, GPR171, GPR180, GPR55, GPRC5C, GPX3, GPX4, GRINA, GRTP1, GSK3A, GSN, GSTA4, GSTK1, GSTO2, GZMB, GZMH, GZMK, GZMM, H2BC12, H2BC18, HACL2, HARBI1, HAVCR2,
HBM, HBS1L, HBZ, HCAR2, HCST, HIF3A, HINT2, HIP1R, HLA-E, HMBOX1, HMG20B, HMGA1, HNRNPL, HOMER1, HPCAL1, HPGD, HPN, HPSE, HSD17B12, HSP90AB1, HSPA1A, HSPA1B, HSPB1, HTATIP2, HYAL1,
IAPP, ICA1, IFI27L2, IFIT5, IGF2BP2, IGF2BP3, IGFBP6, IL13RA1, IL1RN, IL32, IL7, ING3, INS, IRF1, ISL1, ITGA6, ITGB4, ITGB6, ITM2A, ITPRID2, ITPRIPL1, JUNB, KCNA5, KCNJ5, KCNJ6,
KCNK10, KCNK16, KCNK17, KCNK6, KCNMB1, KCNN4, KCNQ1, KIF1A, KIFC2, KLF11, KLF13, KLF16, KLHL7, KLK1, KRAS, KRT10-AS1, KRT13, KRT14, KRT15, KRT18, KRT19, KRT5, KRT6A, KRT7, L1CAM,
LAGE3, LAIR1, LAMA4, LAMP1, LCN2, LEFTY1, LGALS9C, LGR4, LIG3, LILRA2, LILRA4, LILRB5, LIPH, LITAF, LMF1, LMO7, LRRC17, LRRC41, LRRC8A, LRTM1, LSM14A, LSR, LUZP1, LYNX1, LYPD1,
LYRM4, MAD1L1, MAP1LC3B, MAP2, MAP7, MAPK12, MAPK13, MAPK7, MAPK8IP1, MAPK8IP2, MAPKAPK5, MARCHF4, MARCHF6, MARK3, MAT2B, MAZ, MCF2L2, MCM3, MCTP2, MDC1, MECOM, MEF2A, METTL3, MFGE8, MFN2,
MICAL3, MICB, MICOS13, MMP23B, MMP28, MNDA, MNT, MORF4L2, MOSPD3, MPG, MPHOSPH8, MPP3, MPST, MRAS, MRPL10, MRPL14, MRPL43, MRPL49, MSLN, MSN, MSRB3, MSX1, MSX2, MT1H, MTCH1,
MTG1, MTHFS, MTUS2, MUC1, MUC17, MUC4, MVB12A, MXRA8, MYBPC1, MYD88, MYL4, MYL7, MZT2A, NAA16, NAA20, NAA38, NAA80, NBPF1, NBPF12, NDUFA3, NDUFAF5, NDUFB1, NECTIN4, NEK6, NEK7,
NELFA, NFKBIB, NFS1, NHERF1, NIPA2, NKRF, NKX2-3, NKX2-5, NKX6-1, NLGN4Y, NOP10, NOTCH2NLA, NOTUM, NPEPL1, NPIPB3, NPLOC4, NPPB, NPY1R, NR0B2, NR2F6, NR5A1, NSMCE1, NTRK1, NUDT16, NUDT2,
NUP107, NUP62, NUPR1, OAS3, OGT, OLFML1, ORMDL2, OSBPL7, OSR1, P2RY4, PADI2, PADI4, PAF1, PAK4, PARP8, PAX4, PBXIP1, PCCB, PCED1B, PCGF5, PCIF1, PCSK2, PDGFB, PDIA2, PDLIM1,
PDX1, PERP, PEX11G, PFDN6, PFKP, PFN1, PGAP6, PGS1, PHYKPL, PIK3CG, PITX1, PKLR, PLA2G1B, PLA2G2D, PLA2G4C, PLA2G6, PLCD3, PLCE1, PLCH2, PLEKHB2, PLEKHG2, PLEKHG3, PLEKHG5, PLEKHH3, PLOD3,
PLSCR4, PM20D1, PMM1, PMM2, PNISR, PNLIP, PNLIPRP1, POLR1B, POLR2A, PPID, PPM1K, PPP1CA, PPP1CB, PPP1R14A, PPP3CA, PPY, PRAP1, PRELP, PRKAB2, PRKD2, PROCR, PRR12, PRSS22, PRSS3, PSMA3,
PSMA4, PSMB9, PSMC4, PSMD11, PSMD3, PSME2, PTGER1, PTGES, PTGIR, PTOV1, PTPN13, PTPN9, PTPRJ, PTPRN, PTPRN2, PTPRU, PTS, PUS3, PVR, PVRIG, PYCARD, PYM1, QPCT, RAB1B, RAB24,
RAB25, RAB34, RAB39B, RAB6A, RAC1, RAD23A, RAF1, RALGPS1, RAMP2, RBM4, RBP7, REG1A, REG1B, REG3A, REG3G, RELL1, RESP18, RFESD, RFLNB, RHBDD1, RHNO1, RIMKLA, RIPK2, RMDN1, RNASE1,
RNASE4, RNASET2, RNF115, RNF121, RNF170, RNF185, RNF186, RNPEPL1, RPIA, RPL13A, RPL14, RPL17, RPL21, RPL29, RPLP0, RPN2, RPS13, RPS15, RPS17, RPS25, RPS6, RRP36, RTTN, RUVBL1, RXFP4,
S100A14, SAFB2, SCG5, SCGB1A1, SCGN, SCTR, SDF4, SEC11C, SEC24D, SEC31A, SEL1L, SELENOT, SEMA4B, SERF2, SERINC3, SERPINI2, SFRP5, SGCA, SGSH, SH2D3C, SH3BGRL3, SH3BP1, SHARPIN, SHISA4, SIAH1,
SIGIRR, SIPA1, SKAP1, SKAP2, SLC15A3, SLC16A5, SLC1A2, SLC25A37, SLC25A45, SLC30A8, SLC35A2, SLC35E3, SLC37A2, SLC39A5, SLC4A4, SLC50A1, SLC52A3, SLCO4A1, SMAD2, SMAD3, SMIM3, SNAP29, SNAP47, SNF8, SNRNP35,
SNRPD1, SNRPG, SNX16, SNX3, SOX13, SPAG16, SPATA20, SPCS2, SPCS3, SPIC, SPINK1, SPINT2, SPNS1, SPPL2A, SPPL3, SPR, SPTLC2, SQSTM1, SREK1, STAMBPL1, STARD5, STAT3, STIM1, STOML2, STOX1,
STX8, SULT1A3, SULT1A4, SUN2, SUOX, TACSTD2, TADA3, TAF6, TBC1D10C, TBC1D25, TBL1X, TCF21, TCIRG1, TCTN1, TDP1, TEK, TENT2, TFG, TFPI, THAP10, TIMM50, TIMP3, TINAGL1, TIPE2, TJP2,
TLCD5, TLE3, TM2D2, TM9SF1, TMBIM1, TMCO6, TMED10, TMED4, TMEM184B, TMEM204, TMEM205, TMEM255B, TMEM50A, TMEM63B, TMEM9B, TMLHE, TMPRSS4, TMT1A, TMTC1, TOMM20, TOR3A, TP53RK, TPGS2, TPM2, TPRA1,
TRADD, TRAT1, TRIM21, TRIM41, TRIM47, TRIOBP, TRIP6, TRPV1, TSPAN17, TSPAN5, TSPAN9, TTC5, TUBGCP2, TXN2, TXNDC15, UBE2Z, UFM1, UNC13D, UQCRH, USB1, USP48, VAPA, VILL, VIP, VMO1,
VPS35L, VWA1, WBP1, WDR33, XYLT2, YAP1, YIPF1, YKT6, YPEL3, ZBTB17, ZBTB35, ZBTB5, ZBTB7A, ZC4H2, ZDHHC1, ZFP36, ZFP36L2, ZFYVE28, ZKSCAN1, ZNF132, ZNF133, ZNF134, ZNF135, ZNF136, ZNF137P,
ZNF138, ZNF140, ZNF141, ZNF142, ZNF143, ZNF154, ZNF155, ZNF414, ZNF417, ZNF471, ZNF488, ZNF575, ZNF655, ZNF787, ZNHIT2, ZPBP, ZPR1
